Organism: Homo sapiens
Source: KEA3, prePPI library
Content: binding partners predicted by PrePPI

Interacting proteins (385):
A4GALT A4GNT ABI1 ABL1 ABTB2 ACVR1 AKT1 AKT3 ALK ANK2 ANKAR ANKEF1 ANKFY1 ANKIB1 ANKK1 ANKMY2 ANKRD10 ANKRD13C ANKRD16 ANKRD17 ANKRD20A2P ANKRD24 ANKRD27 ANKRD28 ANKRD29
ANKRD31 ANKRD36 ANKRD36B ANKRD37 ANKRD40 ANKRD42 ANKRD44 ANKRD50 ANKRD52 ANKRD55 ANKRD6 ANKRD65 ANKS1A ANKS4B ANKS6 APP ARAF ASB14 ASB15 ASB4 ASB7 ASB8 ATM AURKA AURKB
AURKC BAG6 BARD1 BCR BLM BMP7 BMPR1A BMPR2 BMX BRAF BTRC BUB1B CAMK1 CAMK1D CAMK2D CAMKK1 CAMKK2 CAPRIN1 CASK CCNB1 CCND1 CCNG1 CCNT1 CCNY CD247
CDC42BPA CDC7 CDK1 CDK12 CDK13 CDK14 CDK16 CDK2 CDK20 CDK4 CDK5 CDK6 CDK7 CDK8 CDK9 CDKL2 CDKL3 CDKN2A CDKN2C CENPL CHEK1 CHUK CIT CPSF1 CREB1
CRKL CSK CSNK1A1 CSNK1D CSNK1E CSNK1G1 CSNK1G3 CSNK2A1 CSNK2A2 CSNK2A3 CTNNB1 CTR9 CUL3 CUL4A DAAM1 DAPK1 DAPK2 DAPK3 DCLK1 DDR2 DDX3X DENND1B DYRK1A EGFR EHMT1
EIF2AK2 EIF2AK4 ELAVL1 EP300 EPHA4 ERBB2 ERBB3 ESPN ESYT2 EZR FAM217B FEM1B FEM1C FER FGFR2 FRS2 FYN GABPB1 GABPB2 GRB2 GRK1 GRK2 GRK4 GRK5 GSK3A
GSK3B HACE1 HDAC1 HECTD1 HIPK1 HIPK2 HIPK3 HSP90AA1 HSP90AB1 HSPA4 IBTK IGF1R IKBKB IKBKE ILK INSR INVS IRAK1 IRS1 ITK JAK1 JAK2 JMY KALRN KIDINS220
KIT KMT2A KRCC1 LATS1 LATS2 LIMK1 LIMK2 LMTK3 LRRK1 LSM14B LYN MAP2K1 MAP2K2 MAP2K4 MAP2K5 MAP2K6 MAP2K7 MAP3K1 MAP3K10 MAP3K11 MAP3K12 MAP3K13 MAP3K2 MAP3K20 MAP3K3
MAP3K4 MAP3K5 MAP3K7 MAP3K8 MAP4K1 MAP4K3 MAP4K4 MAP4K5 MAPK1 MAPK10 MAPK11 MAPK12 MAPK13 MAPK14 MAPK3 MAPK6 MAPK8 MAPK9 MAPKAPK2 MAPKAPK5 MARK2 MARK3 MARK4 MAST2 MAST4
MASTL MATK MCM7 MIB1 MIB2 MKNK1 MKNK2 MNAT1 MSI2 MYLK NCOR1 NEK1 NEK11 NEK3 NEK4 NEK6 NEK7 NEK8 NEK9 NFKBID NFKBIZ NLK NOTCH1 NOTCH2 NR0B2
NRBP1 NUAK1 NUP188 OSBPL1A OXSR1 PAK1 PAK2 PAK4 PBK PDGFRA PDGFRB PDPK1 PFDN1 PHKG1 PHKG2 PIK3R1 PIK3R4 PKN1 PKN2 PKN3 PLA2G6 PLK1 PLK3 PLK4 PLS3
POTED PPP1R12A PPP1R13B PPP2CB PRKAA1 PRKACA PRKACB PRKACG PRKAR2A PRKCA PRKCB PRKCD PRKCE PRKCH PRKCI PRKCQ PRKCZ PRKD1 PRKD2 PRKD3 PRKG1 PRKG2 PRKX PRP4K PSKH1
PSKH2 PSMC6 PSMD1 PSMD10 PTK2 PTPN11 RAD23B RAF1 RET RHOA RIPK1 RIPK2 RIPK3 ROCK1 ROCK2 RPS6KA1 RPS6KA2 RPS6KA3 RPS6KA5 RPS6KB1 RPS6KB2 RPTOR RSF1 RYK SCYL1
SCYL2 SCYL3 SGK1 SGK2 SGK3 SIK2 SIK3 SLF1 SMAD1 SNRK SRC SRPK1 SRPK2 STAT1 STAT3 STK11 STK24 STK25 STK26 STK3 STK32C STK38 STK38L STK39 STK4
STKLD1 SUMO1 SUMO2 TAB2 TANC1 TANC2 TAOK1 TAOK3 TERF1 TESK1 TGFBR1 TLK1 TLK2 TNK2 TNKS TP53 TRIB1 TRIB2 TRIB3 TRIM28 TSSK6 TTK ULK1 ULK2 VCP
WNK2 YES1 YWHAB YWHAE YWHAG YWHAQ YWHAZ ZDHHC17 ZEB2 ZHX1

Kinase: ICK (ciliogenesis associated kinase 1)
